Transcription factor: Klf15 (Kruppel-like factor 15)
Species: Drosophila melanogaster
Database: TFLink, small-scale evidence

Targets (2):
- en (engrailed): electrophoretic mobility shift assay [REDfly]; PMID 16155187, 20965965
- Ubx (Ultrabithorax): electrophoretic mobility shift assay [REDfly]; PMID 16155187, 20965965
